Organism: Dictyostelium discoideum
Source: Gene Ontology annotations
Aspect: molecular function
Evidence codes: IBA biological aspect of ancestor

Genes annotated directly (1):
- DDB_G0290313 (hypothetical protein): enables, IBA

GO term: volume-sensitive chloride channel activity
Enables the transmembrane transfer of a chloride ion by a volume-sensitive channel. A volume-sensitive channel is a channel that responds to changes in the volume of a cell.
Identifier: GO:0072320
Parent terms: is a volume-sensitive anion channel activity; is a chloride channel activity
